Ovary OVCAR-5 BTO:0001870 P003363
Homo sapiens, Enrichr library ProteomicsDB 2020

Set type: proteins with high abundance in a cell line or tissue by mass spectrometry
Resource: https://www.proteomicsdb.org/

Genes (371):
ABCA13, ABCC1, ABCC3, ABHD10, ABHD11, ACO2, ACTBL2, ACTN4, ADAM10, ADAT1, ADPGK, AGR2, AHDC1, AK2, AK3, ALCAM, ALDH1A3, ALDH1L1, ALDH3A1, ALDH3B1, ALDH7A1, ALG12, ANKRD22, ANP32A, ANP32B,
ANXA1, ANXA2, ANXA3, ANXA4, AP1S3, APLP2, APRT, ARHGAP39, ARPC4, ASPDH, ASPH, ATP10D, ATP12A, ATP1B1, B4GALT5, B4GALT7, BAK1, BARD1, BCOR, BPHL, C5orf15, C8orf82, CALB2, CAPNS1, CASZ1,
CBFA2T2, CCDC127, CCDC47, CD109, CD151, CDCP1, CDH1, CDK16, CDS1, CEACAM1, CEACAM6, CEP290, CHP1, CLDN1, CLIC1, CMTM7, CNNM4, COMT, COQ6, CPAP, CPD, CSPP1, CTDSPL, CTNNA1, CTNNA2,
CTTNBP2NL, CYB5B, CYC1, DCXR, DDOST, DEPDC7, DGKE, DHRS3, DLG1, DPY19L1, DTYMK, EBAG9, ECHS1, ECI1, EGFR, EI24, EIF5, EMC3, EPC1, EPCAM, ERO1A, ETFA, ETFB, ETHE1, EVI5,
EVPL, F3, FAAH2, FAAP100, FAF2, FAHD1, FAM3A, FAM3C, FAR1, FBXO11, FCER1G, FLNB, FNDC3B, FUCA2, GALK1, GALNT5, GANAB, GGCX, GNAI2, GNB1, GNB2, GOT2, GRPEL1, GSTP1, GSTZ1,
GTF2IRD1, H6PD, HADH, HADHB, HAPLN1, HEXA, HEXB, HIBADH, HIGD1A, HKDC1, HMGB1, HSD17B11, HSD17B12, HSD17B8, HSP90AA1, HSP90B1, HSPD1, HTATIP2, IDH2, IL18, INPP4B, ISOC2, ITGA1, ITGA2, ITGA3,
ITGA6, ITGAV, ITGB1, ITGB4, ITGB8, KCTD14, KDELR2, KDELR3, KDM6A, KRT18, KRT19, KRT20, KRT23, KRT7, KRT79, KRT8, LACTB2, LAMP1, LARP6, LATS1, LCN2, LGALS3, LIN7C, LMAN2L, LMTK2,
LPCAT4, LRPPRC, LRRC1, LRRC57, LRRC59, LYST, MACROD1, MAL2, MAN2A1, MANSC1, MCAT, MELTF, MESD, METTL1, MOB1A, MOGS, MPST, MPV17L2, MST1R, MT-CO2, MTCH2, MTFP1, MTHFD1, MTX2, MUC1,
MYOF, NAPRT, NARF, NCEH1, NCLN, NCSTN, NDEL1, NDUFB10, NDUFB9, NEB, NEFM, NFU1, NIPA1, NIPSNAP1, NIPSNAP2, NME3, NOL3, NPEPPS, NRP2, NUBPL, NUDT21, NUDT8, OCIAD1, OPA1, P4HB,
P4HTM, PAFAH1B3, PCNA, PDCD10, PDIA3, PDIA6, PDP1, PEDS1, PEG10, PGLS, PGRMC2, PHB1, PHF12, PHF21A, PI4K2B, PIGO, PIK3C2G, PLEC, PLXNA1, PLXNA2, PLXNB2, POLI, PON2, POP1, PPA2,
PPIB, PPIC, PPL, PRDX3, PRKDC, PROM2, PSME1, PSME2, PTTG1IP, PXMP2, PXMP4, PYCR3, QSOX2, R3HDM1, RAB10, RAB14, RAB25, RAB2A, RAB5A, RAB5C, RAB6A, RAB7A, RABAC1, RALB, RASA1,
RCE1, RCN1, RDH11, RDH14, REEP5, REEP6, REST, RETSAT, RGL2, RMDN1, RRAS, RTN1, RTN3, RTN4, SCAMP2, SCCPDH, SCEL, SENP6, SFT2D3, SFXN1, SIK2, SIL1, SIRT3, SLC20A2, SLC25A1,
SLC25A10, SLC25A11, SLC25A22, SLC25A3, SLC41A3, SLC44A1, SLC52A2, SLC67A1, SLC75A1, SMAD3, SMYD3, SPATA20, SPR, SPRYD7, SPTLC1, SPTLC2, SREBF2, SS18L2, ST14, STARD13, STS, SUMF1, SUMF2, SYNGR2, TACO1,
TACSTD2, TAF7, TALDO1, TAX1BP1, TBX3, TFRC, TGFB2, TGM2, THAP2, THEM6, TLCD1, TM9SF1, TMED1, TMED4, TMED7, TMED9, TMEM245, TMEM259, TMTC3, TMX1, TNRC18, TNRC6C, TPCN1, TPD52L2, TRAM1,
TRERF1, TRMT5, TSPAN13, TSPAN3, TST, TTC21B, UGGT1, UGT8, UNC93B1, UQCRC1, USP40, VAPA, VAPB, VDAC1, VDAC3, XDH, XRCC5, YWHAG, YWHAZ, ZBTB2, ZDHHC13
